MYB3R-5 (AT5G02320)
Arabidopsis thaliana, AGRIS AtRegNet

DAP-seq targets, PMID 27203113 (2332):
3xHMG-box1, AAC1, AAC2, AAE2, ABA2, ABCB17, ABCB6, ABCG14, ABCG18, ABCG21, ABCG23, ABCG29, ABCG32, ABCG42, ABF1, ABH1, ABI1, ABR1, ABS2, ACA11, ACL5, ACO2, ACR3, ACR4, ACR7,
ACT12, ACX4, ACX6, ADF3, ADF5, ADG1, ADPG1, ADR1-L2, ADS1, ADT2, ADT5, AFB2, AFR, AGAL1, AGD1, AGD6, AGF1, AGL19, AGL20, AGL53, AGL54, AGL6, AGL62, AGL66, AGL89,
AGL93, AGL97, AGO3, AGP1, AGP12, AGP15, AGP16, AGP17, AGP20, AGP27, AGP4, AGP7, AHG2, AHL19, AIG2, ALATS, ALDH10A9, ALF5, ALMT6, AMT1;2, AMT1;3, ANAC026, ANX1, AOC1, AOC3,
AOP1, APA1, APEM9, APG1, APG12B, APK, APL, APRR2, APX5, APY2, ARABIDILLO-2, ARD3, ARF10, ARF11, ARF6, ARF9, ARLA1C, ARO1, ARR4, ARV2, ASE2, ASL5, ASN3, ASY2, AT1G01830,
AT1G01880, AT1G02110, AT1G02210, AT1G02300, AT1G02380, AT1G02460, AT1G02600, AT1G02660, AT1G02810, AT1G02813, AT1G02890, AT1G03070, AT1G03200, AT1G03210, AT1G03230, AT1G03240, AT1G03660, AT1G03670, AT1G03710, AT1G04030, AT1G04330, AT1G04380, AT1G04425, AT1G04430, AT1G04480,
AT1G04570, AT1G04680, AT1G04880, AT1G04900, AT1G04985, AT1G05040, AT1G05140, AT1G05220, AT1G05240, AT1G05250, AT1G05291, AT1G05370, AT1G05575, AT1G05615, AT1G05785, AT1G05960, AT1G06120, AT1G06148, AT1G06480, AT1G06890, AT1G06990, AT1G07020, AT1G07190, AT1G07210, AT1G07476,
AT1G07500, AT1G07560, AT1G07680, AT1G07850, AT1G08210, AT1G09190, AT1G09310, AT1G09360, AT1G09390, AT1G09460, AT1G09900, AT1G10090, AT1G10220, AT1G10650, AT1G10652, AT1G10980, AT1G11220, AT1G11230, AT1G11265, AT1G11270, AT1G11360, AT1G11660, AT1G11690, AT1G11730, AT1G12080,
AT1G12450, AT1G12460, AT1G13370, AT1G13850, AT1G14260, AT1G14580, AT1G14590, AT1G14600, AT1G14710, AT1G14810, AT1G15150, AT1G15330, AT1G15630, AT1G15680, AT1G15730, AT1G16025, AT1G16630, AT1G17360, AT1G18050, AT1G18382, AT1G18550, AT1G19110, AT1G19240, AT1G19320, AT1G19390,
AT1G19490, AT1G19830, AT1G19840, AT1G19880, AT1G19900, AT1G20470, AT1G20490, AT1G20540, AT1G20795, AT1G20970, AT1G21490, AT1G21670, AT1G21680, AT1G21920, AT1G22040, AT1G22160, AT1G22170, AT1G22420, AT1G22440, AT1G22720, AT1G23037, AT1G23710, AT1G23790, AT1G23910, AT1G23970,
AT1G24010, AT1G24148, AT1G24360, AT1G25240, AT1G25510, AT1G25550, AT1G26270, AT1G26290, AT1G26762, AT1G26773, AT1G26930, AT1G27420, AT1G28135, AT1G28160, AT1G28390, AT1G28630, AT1G29000, AT1G29570, AT1G29670, AT1G29715, AT1G29950, AT1G30020, AT1G30080, AT1G30600, AT1G30690,
AT1G30740, AT1G30795, AT1G30814, AT1G30830, AT1G30860, AT1G31050, AT1G31100, AT1G31335, AT1G31990, AT1G32280, AT1G32730, AT1G32860, AT1G32920, AT1G33550, AT1G33850, AT1G33930, AT1G34250, AT1G34315, AT1G35181, AT1G35270, AT1G35340, AT1G35420, AT1G35510, AT1G35630, AT1G43245,
AT1G43415, AT1G43860, AT1G44414, AT1G44890, AT1G47655, AT1G48095, AT1G48190, AT1G48830, AT1G49000, AT1G49350, AT1G49740, AT1G49840, AT1G49870, AT1G49920, AT1G50270, AT1G50450, AT1G50720, AT1G51405, AT1G51480, AT1G51790, AT1G51830, AT1G52050, AT1G52130, AT1G52330, AT1G52720,
AT1G52810, AT1G52840, AT1G52870, AT1G53025, AT1G53060, AT1G53180, AT1G53600, AT1G53633, AT1G53640, AT1G53935, AT1G53970, AT1G53980, AT1G54010, AT1G54020, AT1G54930, AT1G55280, AT1G55360, AT1G55550, AT1G55650, AT1G55660, AT1G55830, AT1G55928, AT1G56020, AT1G56120, AT1G56130,
AT1G56140, AT1G56605, AT1G57660, AT1G59570, AT1G59660, AT1G59710, AT1G60010, AT1G60060, AT1G60070, AT1G60783, AT1G61050, AT1G61255, AT1G61260, AT1G61270, AT1G61660, AT1G61740, AT1G61760, AT1G61830, AT1G62310, AT1G62333, AT1G62450, AT1G62780, AT1G62950, AT1G63100, AT1G63206,
AT1G63300, AT1G63520, AT1G63720, AT1G63820, AT1G63855, AT1G64010, AT1G64210, AT1G64470, AT1G64760, AT1G65070, AT1G65710, AT1G65940, AT1G66070, AT1G66220, AT1G66250, AT1G66460, AT1G66710, AT1G66830, AT1G66910, AT1G66930, AT1G67035, AT1G67340, AT1G67570, AT1G67590, AT1G67890,
AT1G67920, AT1G68110, AT1G68270, AT1G68340, AT1G68350, AT1G68400, AT1G68490, AT1G68526, AT1G69252, AT1G69330, AT1G69350, AT1G69526, AT1G69570, AT1G69572, AT1G69660, AT1G69790, AT1G69860, AT1G69980, AT1G69990, AT1G70020, AT1G70110, AT1G70340, AT1G70480, AT1G70500, AT1G70570,
AT1G70581, AT1G70900, AT1G70944, AT1G70985, AT1G71690, AT1G71700, AT1G72175, AT1G72180, AT1G72190, AT1G72250, AT1G72410, AT1G72490, AT1G72510, AT1G72620, AT1G72850, AT1G72880, AT1G73110, AT1G73490, AT1G73620, AT1G73660, AT1G74060, AT1G74360, AT1G74770, AT1G75090, AT1G75388,
AT1G75580, AT1G75590, AT1G75640, AT1G75720, AT1G76240, AT1G76370, AT1G76460, AT1G76610, AT1G76640, AT1G76670, AT1G76700, AT1G76910, AT1G76911, AT1G76980, AT1G76994, AT1G77060, AT1G77330, AT1G77460, AT1G77530, AT1G77640, AT1G77660, AT1G77885, AT1G77932, AT1G78020, AT1G78040,
AT1G78070, AT1G78330, AT1G78400, AT1G78410, AT1G78470, AT1G78476, AT1G78500, AT1G78640, AT1G78865, AT1G79620, AT1G79720, AT1G80060, AT1G80280, AT1G80450, AT2G01010, AT2G01023, AT2G01210, AT2G01630, AT2G01680, AT2G01820, AT2G01920, AT2G02190, AT2G02498, AT2G02620, AT2G02630,
AT2G02700, AT2G02750, AT2G04300, AT2G05330, AT2G05750, AT2G05790, AT2G05920, AT2G06020, AT2G06822, AT2G07716, AT2G07811, AT2G08986, AT2G09990, AT2G10710, AT2G10950, AT2G12461, AT2G12462, AT2G13350, AT2G14070, AT2G14206, AT2G14245, AT2G14290, AT2G14378, AT2G14520, AT2G14846,
AT2G15000, AT2G15360, AT2G15740, AT2G16270, AT2G16580, AT2G16800, AT2G16900, AT2G16990, AT2G17033, AT2G17055, AT2G17525, AT2G17630, AT2G17860, AT2G17880, AT2G18010, AT2G18162, AT2G18490, AT2G19090, AT2G19790, AT2G19920, AT2G20070, AT2G20170, AT2G20400, AT2G20562, AT2G20590,
AT2G20790, AT2G20940, AT2G21300, AT2G21680, AT2G21980, AT2G22080, AT2G22270, AT2G22610, AT2G22650, AT2G22900, AT2G22905, AT2G23210, AT2G23270, AT2G23530, AT2G23690, AT2G23700, AT2G24110, AT2G24170, AT2G24240, AT2G24545, AT2G24560, AT2G24580, AT2G25100, AT2G25312, AT2G25430,
AT2G25800, AT2G25910, AT2G26050, AT2G26380, AT2G26450, AT2G26720, AT2G27080, AT2G27090, AT2G27389, AT2G27460, AT2G27940, AT2G27950, AT2G28080, AT2G28140, AT2G28200, AT2G28450, AT2G28620, AT2G28625, AT2G29430, AT2G29880, AT2G30020, AT2G30050, AT2G30150, AT2G30350, AT2G30670,
AT2G30930, AT2G31220, AT2G31460, AT2G31620, AT2G31800, AT2G32160, AT2G32630, AT2G32905, AT2G33160, AT2G33255, AT2G33300, AT2G33830, AT2G34190, AT2G34315, AT2G34930, AT2G35470, AT2G35820, AT2G36402, AT2G36560, AT2G36680, AT2G36690, AT2G37070, AT2G37140, AT2G37310, AT2G37440,
AT2G37500, AT2G38070, AT2G38090, AT2G38260, AT2G38450, AT2G38465, AT2G39040, AT2G39110, AT2G39240, AT2G39530, AT2G39640, AT2G39980, AT2G40520, AT2G40745, AT2G41225, AT2G41410, AT2G41670, AT2G41710, AT2G42110, AT2G42300, AT2G42310, AT2G42320, AT2G42970, AT2G43110, AT2G43140,
AT2G43150, AT2G43580, AT2G43740, AT2G44120, AT2G44230, AT2G44240, AT2G44578, AT2G44760, AT2G44820, AT2G45040, AT2G45360, AT2G45434, AT2G45520, AT2G45600, AT2G45780, AT2G46192, AT2G46375, AT2G46670, AT2G46787, AT2G47280, AT2G47360, AT2G47540, AT2G47550, AT2G47740, AT2G47830,
AT3G01015, AT3G01230, AT3G01260, AT3G01270, AT3G01513, AT3G01750, AT3G01790, AT3G01980, AT3G02120, AT3G02200, AT3G02242, AT3G02610, AT3G02640, AT3G02650, AT3G02840, AT3G02930, AT3G03130, AT3G03290, AT3G03341, AT3G03610, AT3G03670, AT3G03680, AT3G03773, AT3G04140, AT3G04230,
AT3G04320, AT3G04350, AT3G04360, AT3G04500, AT3G04545, AT3G04715, AT3G04855, AT3G04960, AT3G04990, AT3G05110, AT3G05152, AT3G05165, AT3G05220, AT3G05260, AT3G05550, AT3G05810, AT3G06000, AT3G06410, AT3G06460, AT3G06470, AT3G06520, AT3G06630, AT3G06710, AT3G06778, AT3G07250,
AT3G07320, AT3G07700, AT3G09980, AT3G10116, AT3G10310, AT3G10350, AT3G10610, AT3G11130, AT3G11160, AT3G11390, AT3G11402, AT3G11490, AT3G11500, AT3G12870, AT3G12930, AT3G13010, AT3G13662, AT3G13770, AT3G13857, AT3G14190, AT3G14205, AT3G14250, AT3G14260, AT3G14431, AT3G14580,
AT3G14760, AT3G14880, AT3G15110, AT3G15548, AT3G15550, AT3G15640, AT3G15720, AT3G15890, AT3G15900, AT3G15960, AT3G16280, AT3G16300, AT3G16370, AT3G16600, AT3G16850, AT3G16851, AT3G16990, AT3G17190, AT3G17340, AT3G17430, AT3G17460, AT3G18773, AT3G18845, AT3G19615, AT3G19680,
AT3G20460, AT3G20800, AT3G21338, AT3G21351, AT3G21620, AT3G21755, AT3G21933, AT3G21940, AT3G22040, AT3G22410, AT3G22530, AT3G22560, AT3G22570, AT3G22810, AT3G22968, AT3G22970, AT3G23040, AT3G23170, AT3G23600, AT3G24020, AT3G24230, AT3G24760, AT3G24850, AT3G25182, AT3G25280,
AT3G25590, AT3G25640, AT3G25810, AT3G25950, AT3G25990, AT3G26050, AT3G26115, AT3G26235, AT3G26265, AT3G26530, AT3G26730, AT3G27210, AT3G27270, AT3G27327, AT3G27330, AT3G27540, AT3G27970, AT3G28040, AT3G28157, AT3G28170, AT3G28310, AT3G28530, AT3G28610, AT3G28611, AT3G28640,
AT3G28660, AT3G28900, AT3G29033, AT3G29070, AT3G29110, AT3G29170, AT3G29195, AT3G29260, AT3G29774, AT3G29788, AT3G30170, AT3G30300, AT3G30465, AT3G30724, AT3G30790, AT3G32036, AT3G32465, AT3G33055, AT3G33058, AT3G33555, AT3G41979, AT3G42725, AT3G43110, AT3G43180, AT3G43270,
AT3G43402, AT3G43670, AT3G43829, AT3G43930, AT3G44100, AT3G44390, AT3G44610, AT3G44700, AT3G44710, AT3G44757, AT3G44805, AT3G44850, AT3G44870, AT3G45420, AT3G45577, AT3G46210, AT3G46345, AT3G46410, AT3G46668, AT3G46810, AT3G47010, AT3G47550, AT3G48210, AT3G48235, AT3G48460,
AT3G48480, AT3G48650, AT3G48940, AT3G49142, AT3G49200, AT3G49210, AT3G49520, AT3G49630, AT3G49790, AT3G49810, AT3G49832, AT3G49900, AT3G49930, AT3G50337, AT3G50350, AT3G50400, AT3G50560, AT3G50620, AT3G51210, AT3G51230, AT3G51280, AT3G51710, AT3G51720, AT3G51930, AT3G52110,
AT3G52460, AT3G52920, AT3G53070, AT3G53320, AT3G53380, AT3G53730, AT3G53950, AT3G54000, AT3G54060, AT3G55430, AT3G55700, AT3G55710, AT3G55890, AT3G56370, AT3G56470, AT3G56810, AT3G57320, AT3G57460, AT3G57890, AT3G58430, AT3G59430, AT3G59440, AT3G59540, AT3G59610, AT3G59765,
AT3G60270, AT3G60320, AT3G60328, AT3G60420, AT3G60520, AT3G60690, AT3G60750, AT3G60780, AT3G60897, AT3G61118, AT3G61310, AT3G61560, AT3G61660, AT3G61670, AT3G61755, AT3G61870, AT3G62080, AT3G62180, AT3G62380, AT3G62529, AT3G62710, AT3G62850, AT3G63020, AT3G63320, AT3G63340,
AT3G63390, AT4G00300, AT4G00305, AT4G00350, AT4G00413, AT4G00955, AT4G01110, AT4G01230, AT4G01245, AT4G01290, AT4G01340, AT4G01350, AT4G01390, AT4G01455, AT4G01460, AT4G01575, AT4G01610, AT4G01730, AT4G01780, AT4G01865, AT4G01890, AT4G01960, AT4G02010, AT4G02140, AT4G02170,
AT4G02320, AT4G02325, AT4G02715, AT4G02750, AT4G02760, AT4G02800, AT4G02840, AT4G02850, AT4G03115, AT4G03120, AT4G03260, AT4G03610, AT4G03823, AT4G04120, AT4G04320, AT4G04980, AT4G05150, AT4G05310, AT4G05595, AT4G06599, AT4G06700, AT4G06708, AT4G08028, AT4G08151, AT4G08170,
AT4G08210, AT4G08263, AT4G08460, AT4G09060, AT4G09190, AT4G10000, AT4G10010, AT4G10370, AT4G10500, AT4G10650, AT4G10750, AT4G10845, AT4G11040, AT4G11390, AT4G11400, AT4G11950, AT4G12010, AT4G12115, AT4G12140, AT4G12432, AT4G12680, AT4G12870, AT4G13180, AT4G13370, AT4G13580,
AT4G13600, AT4G13611, AT4G13710, AT4G13790, AT4G13840, AT4G13918, AT4G14100, AT4G14240, AT4G14300, AT4G14330, AT4G14600, AT4G14615, AT4G14730, AT4G15140, AT4G15450, AT4G15610, AT4G15740, AT4G15860, AT4G15980, AT4G16650, AT4G16745, AT4G16748, AT4G16850, AT4G16930, AT4G17000,
AT4G17480, AT4G17512, AT4G17590, AT4G17840, AT4G18060, AT4G18490, AT4G18570, AT4G18950, AT4G19380, AT4G19390, AT4G19770, AT4G19980, AT4G20000, AT4G20095, AT4G20430, AT4G20730, AT4G20820, AT4G20840, AT4G21310, AT4G21730, AT4G21903, AT4G22066, AT4G22120, AT4G22240, AT4G22730,
AT4G22860, AT4G22980, AT4G23500, AT4G23520, AT4G23610, AT4G23740, AT4G24050, AT4G24265, AT4G24610, AT4G25290, AT4G26170, AT4G26370, AT4G26380, AT4G26660, AT4G26830, AT4G27270, AT4G27980, AT4G28080, AT4G28230, AT4G28430, AT4G28450, AT4G28840, AT4G29103, AT4G29260, AT4G29270,
AT4G29360, AT4G29780, AT4G29950, AT4G30130, AT4G30330, AT4G30490, AT4G31080, AT4G31360, AT4G32765, AT4G33070, AT4G33490, AT4G33865, AT4G33960, AT4G34220, AT4G34450, AT4G34588, AT4G34730, AT4G34770, AT4G34960, AT4G35130, AT4G35380, AT4G35730, AT4G35880, AT4G36080, AT4G36150,
AT4G36230, AT4G36370, AT4G36660, AT4G36700, AT4G36791, AT4G36960, AT4G37022, AT4G37210, AT4G37240, AT4G37250, AT4G37440, AT4G37660, AT4G37690, AT4G37710, AT4G37810, AT4G37880, AT4G37895, AT4G38050, AT4G38060, AT4G38080, AT4G39040, AT4G39060, AT4G39270, AT4G39670, AT4G39860,
AT4G40040, AT5G01090, AT5G01210, AT5G01290, AT5G01320, AT5G01380, AT5G01420, AT5G01542, AT5G01732, AT5G01750, AT5G01760, AT5G01849, AT5G01910, AT5G02170, AT5G02420, AT5G02530, AT5G02660, AT5G02670, AT5G02680, AT5G02690, AT5G03100, AT5G03330, AT5G03360, AT5G03590, AT5G03620,
AT5G03660, AT5G03700, AT5G03858, AT5G03870, AT5G03880, AT5G04250, AT5G04460, AT5G04480, AT5G04700, AT5G05280, AT5G05282, AT5G05820, AT5G06060, AT5G06265, AT5G06570, AT5G06590, AT5G06990, AT5G07152, AT5G07310, AT5G07360, AT5G07572, AT5G07800, AT5G08250, AT5G08420, AT5G08630,
AT5G09700, AT5G09760, AT5G09795, AT5G09800, AT5G09820, AT5G10310, AT5G10400, AT5G10560, AT5G10590, AT5G11600, AT5G11970, AT5G12880, AT5G13100, AT5G13181, AT5G13250, AT5G13845, AT5G13940, AT5G14480, AT5G14560, AT5G14680, AT5G14730, AT5G14890, AT5G15390, AT5G15510, AT5G15610,
AT5G15620, AT5G15680, AT5G16210, AT5G16250, AT5G16450, AT5G16700, AT5G16990, AT5G17140, AT5G17460, AT5G18200, AT5G18260, AT5G18320, AT5G18550, AT5G19060, AT5G19090, AT5G19095, AT5G19120, AT5G19172, AT5G19970, AT5G20100, AT5G20790, AT5G20950, AT5G21030, AT5G21050, AT5G21110,
AT5G22080, AT5G22100, AT5G22180, AT5G22340, AT5G22430, AT5G22580, AT5G23110, AT5G23160, AT5G23390, AT5G23400, AT5G23700, AT5G23830, AT5G23908, AT5G24050, AT5G24200, AT5G24352, AT5G24570, AT5G24600, AT5G24610, AT5G24620, AT5G24650, AT5G24760, AT5G25210, AT5G25230, AT5G25240,
AT5G25300, AT5G25510, AT5G25615, AT5G25757, AT5G25920, AT5G26060, AT5G26600, AT5G27370, AT5G27430, AT5G27440, AT5G27560, AT5G27700, AT5G27990, AT5G28050, AT5G28210, AT5G28310, AT5G31804, AT5G31821, AT5G31891, AT5G35340, AT5G35370, AT5G35460, AT5G35660, AT5G35690, AT5G35780,
AT5G35914, AT5G36903, AT5G36980, AT5G37010, AT5G37017, AT5G37160, AT5G37250, AT5G37380, AT5G37450, AT5G37690, AT5G37790, AT5G37795, AT5G37940, AT5G37950, AT5G38020, AT5G38197, AT5G38300, AT5G38490, AT5G38500, AT5G38700, AT5G39000, AT5G39020, AT5G39080, AT5G39095, AT5G39250,
AT5G39430, AT5G39535, AT5G39870, AT5G39960, AT5G40090, AT5G40310, AT5G40320, AT5G40460, AT5G40490, AT5G40570, AT5G40750, AT5G41140, AT5G41420, AT5G41710, AT5G41730, AT5G41860, AT5G42050, AT5G42200, AT5G42265, AT5G42330, AT5G42370, AT5G43105, AT5G43180, AT5G43530, AT5G43550,
AT5G43710, AT5G43830, AT5G44040, AT5G44060, AT5G44090, AT5G44590, AT5G45170, AT5G45200, AT5G45240, AT5G45276, AT5G45475, AT5G45500, AT5G45560, AT5G45700, AT5G45730, AT5G45840, AT5G45960, AT5G46500, AT5G46595, AT5G46873, AT5G46900, AT5G46980, AT5G47030, AT5G47050, AT5G47160,
AT5G47250, AT5G47920, AT5G48310, AT5G48350, AT5G48360, AT5G48460, AT5G48560, AT5G48605, AT5G48655, AT5G48780, AT5G48990, AT5G49380, AT5G49665, AT5G50310, AT5G50460, AT5G50740, AT5G50805, AT5G51470, AT5G51510, AT5G51900, AT5G52710, AT5G52770, AT5G52780, AT5G53050, AT5G53100,
AT5G53110, AT5G53135, AT5G53205, AT5G53270, AT5G53310, AT5G53340, AT5G53500, AT5G54000, AT5G54240, AT5G54569, AT5G54585, AT5G54820, AT5G54880, AT5G55010, AT5G55180, AT5G55520, AT5G55670, AT5G55830, AT5G56040, AT5G56120, AT5G56240, AT5G56260, AT5G56390, AT5G56480, AT5G56590,
AT5G56880, AT5G56960, AT5G57040, AT5G57123, AT5G57210, AT5G57400, AT5G57700, AT5G57950, AT5G58660, AT5G59190, AT5G59230, AT5G59700, AT5G59740, AT5G59760, AT5G59930, AT5G59970, AT5G60060, AT5G60530, AT5G60570, AT5G60700, AT5G61190, AT5G61450, AT5G62060, AT5G62130, AT5G62460,
AT5G62830, AT5G62865, AT5G63130, AT5G63370, AT5G63620, AT5G63930, AT5G63940, AT5G64120, AT5G64130, AT5G64380, AT5G64790, AT5G64855, AT5G64910, AT5G65170, AT5G65180, AT5G65300, AT5G65340, AT5G65470, AT5G65500, AT5G65580, AT5G65609, AT5G65685, AT5G66120, AT5G66220, AT5G66310,
AT5G66330, AT5G66370, AT5G66455, AT5G66550, AT5G66580, AT5G66607, AT5G66650, AT5G66658, AT5G66670, AT5G66740, AT5G66770, AT5G66950, AT5G67050, AT5G67090, AT5G67410, AT5G67550, ATBETAFRUCT4, ATBFRUCT1, ATCS, ATCSLC08, ATDUF1, ATGA2OX1, ATH13, ATH9, ATL43,
ATLP-1, ATMDAR2, ATN, ATNTH1, ATSAC1B, ATSYTF, ATXRCC1, AUF2, AUR1, AUR2, AVA-P1, AVA-P4, BAP2, BAS, BAT1, BAT5, BEN1, BETAG4, BFN1, BGAL7, BGLU10, BGLU15, BGLU18, BGLU27, BON2,
BOR5, BPC1, BPS2, BRG3, BRH1, BRI1, BRL2, BRL3, BRX-LIKE3, BSU1, BT4, BTI2, BTI3, BUBR1, BUD2, BXL1, BXL2, bZIP2, BZIP27, bZIP42, bZIP44, C/VIF2, CAB1, CAK4, CALS1,
Cand8, CAT6, CAX1, CBP60G, CCD7, CCR2, CCR3, CDA1, CDC20.1, CDC20.2, CDEF1, CDF1, CDG1, CDKB2;2, CDKD1;1, CDKD1;3, CDT1B, CES, CESA4, CGA1, CHIL, CHL-CPN10, CHX10, CHX26, CHX9,
CIA2, CID9, CIPK23, CIPK4, CKX1, CKX7, CLE16, CLV1, CM3, CML38, CML42, CMPG1, CMPG2, CNGC4, CNGC9, CNX1, COAD, COB, COBL10, COL5, COPT1, CP1, CPK16, CPK18, CPK24,
CPK29, CPK5, CPR1, CRF1, CRF6, CRK28, CRK3, CRK31, CRK4, CRK41, CRN, CRR4, CSLA14, CSLB02, CSLC12, CSLC6, CSLD5, CSN6A, CSP41A, CSY5, CTC1, CVP2, CWINV5, CYC1BAT, CYCA1;1,
CYCB1;1, CYCB1;3, CYCB1;4, CYCB2;1, CYCB2;2, CYCB2;3, CYCB2;4, CYP702A2, CYP705A2, CYP705A24, CYP705A5, CYP708A2, CYP710A1, CYP710A3, CYP716A2, CYP718, CYP71A13, CYP71A14, CYP71A19, CYP71A24, CYP71B18, CYP71B20, CYP71B24, CYP71B26, CYP78A7,
CYP78A8, CYP78A9, CYP79B2, CYP79B3, CYP81D3, CYP81D4, CYP81F3, CYP81K2, CYP86A1, CYP90D1, CYP94B2, CYP94D1, CYP96A15, CYP98A3, DABB1, DAC, DAN1, DAZ3, DET1, DFL1, DGL1, DIC3, DIN10, DiT1, DL1,
DOF2, DOF6, DPL1, DRP5A, DUF2, DUR3, DXPS1, E12A11, ECT10, EDA11, EDA18, EDA2, EDA32, EDA34, EDA40, EDE1, EDL2, eIFiso4G1, ELF4-L1, ELI3-1, ELIP1, ELO3, EMB1241, EMB1290, emb1473,
EMB2369, EMB2758, EMB3135, ENODL12, ENODL13, ENODL14, ENODL15, ENODL16, ENODL3, ENODL4, ERCC1, ERD1, ERD2, ERDL6, ERF-1, ERF38, ERF4, ERF5, ERL1, ERL2, ET2, ETT, EXGT-A3, EXL2, EXL4,
EXO70B2, EXO70D3, EXPA10, EXPA12, EXPA15, EXPA7, EXPB2, EXPB3, EXPB5, FAD3, FAF2, FBA4, FBA6, FBS1, FIB, FLN2, FLP1, FLS3, FMO GS-OX3, FMO GS-OX4, FPF1, FRO4, ftsh7, FU, FUT6,
FUT8, FZL, G3Pp1, G6PD5, GA20OX3, GA20OX5, GA2OX7, GAD3, GALS2, GALS3, GAMMA CAL1, GAMMA-TIP, GAMT2, GASA1, GASA2, GATA16, GATA29, GATL10, GATL3, GBF2, GBF3, GBF6, GC4, GDU3, GGH2,
GGH3, GGT2, GH3.9, GH9B1, GH9B7, GHS1, GILT, GLC, GLIP1, GLIP2, GLIP4, GLK2, GLP7, GLR2.1, GLR2.4, GLTP1, GLX2-5, GolS2, GPAT7, GPDHC1, GR, GR-RBP6, GRF12, GRF2, GRF8,
GRXS13, GSA1, GSH1, GSL05, GSL1, GSL12, GSR2, GSTU9, GTE2, GTE7, GTE8, GulLO3, GXM3, HA1, HA2, HA4, HAI1, HAM2, HAT14, HB-7, HB21, HB30, HB5, HCF136, HDG7,
HDG8, HEMG2, HFR1, HIK, HIPL2, HIPP21, HK1, HLS1, HMG1, HMT-1, HON5, HPR, HSL2, HSP60, HSP81-2, HTA7, HTB11, HTH, HTR11, HUB2, HVA22E, HVA22J, HY5, IAA1, IAA14,
IAA18, IAA33, IAA9, ICK5, ICL, IDD4, IGMT1, IGMT3, IKU2, ILL3, ILL6, ILR1, ILR3, IMK2, IMPA-5, IMPL1, IPT7, iqd2, IQD31, IRX1, IRX12, IRX14, KAPP, KAT3, KCS12,
KCS18, KCS4, KCS5, KDTA, KINESIN-12B, KLCR2, KP1, KRP6, KTF1, KUP6, KUP7, LAC10, LAC7, LACS1, LACS3, LACS7, LBD23, LBD24, LBD27, LBD37, LCD, LCR31, LCR48, LECRKA4.1, LEJ2,
LHCB4.1, LHCB5, LHT7, LNG2, LON2, LOX2, LPD1, LPR1, LRL2, LSU1, LTA3, LTI78, LUP5, LYM3, MAD2, MAG2, MAKR2, MAKR3, MAKR6, MAM1, MAML-4, MAN7, MAP1B, MAPKKK14, MAPKKK5,
MAPR3, MAT3, MBR2, MC4, MC5, MDAR1, MDP40, MEE48, MEE62, MEE8, MEE9, MES10, MET1, MIPS1, MIR156g, MIR157b, MIR161, MIR166c, MIR166f, MIR2111b, MIR393b, MIR827, MIR863, MIR865, MIZ1,
MKK9, MLS, MMZ3, MPI7, MPK18, MRH1, MRLK, MSL10, MSL9, MSRB7, MSS3, MYB107, MYB108, MYB114, MYB117, MYB17, MYB24, MYB3, MYB31, MYB39, MYB3R-3, MYB3R-4, MYB49, MYB51, MYB55,
MYB6, MYB73, MYB85, MYB98, MYBC1, NAC067, NAC073, NAC077, NAC080, NAC099, NADK1, NAGS1, NAGS2, NAKR2, NAP1;3, NCED3, NCED4, Nek7, NET1B, NET1C, NET3A, NF-YA5, NF-YB6, NF-YC3, NFS1,
NG1, NGA4, NHL2, NHL25, NHL8, NHX1, NIP3;1, NIT2, NP3, NPC5, NPSN13, NQR, NRPA2, NRPB8A, NRT1.6, NRT2.2, NRT2.6, NUP1, OASC, OBF5, OBP2, OBP4, OFP8, OPT1, OPT4,
OPT6, ORC2, ORC5, OTP43, OXA1L, P1R1, p24beta2, P4H2, P5CS1, PAP18, PAP22, PAP8, PBG1, PCFS4, PCS1, PD1, PDCB4, PDCB5, PDE337, PDF1.3, PDF1.4, PDH-E1 ALPHA, PDK, PDV1, PEN2,
PERK6, PFA-DSP1, PG2, PGAZAT, PGIP1, PGLCT, PGM, PGP1, PGP10, PHO2, Phox4, PHT4;1, PHT4;6, PHYE, PI-4KBETA2, PID2, PIL5, PIP1;4, PIP2;8, PIP3, PIP5K3, PIT1, PLA-I{gamma}1, PLA2-BETA, PLE,
PLL1, PLP4, PLP6, PLP9, PLPB, PLR1, PLS, PME2, PME38, PME5, PMEPCRA, PMEPCRF, PMT1, PnsB5, POK1, POK2, PORA, PP2-B8, PP2CA, PPa1, PPCK1, PPK1, PPX2, PRE5, PRP1,
PRP2, PRR2, PRS, PRS3, PS1, PS2, PSAE-1, PSAE-2, PSBY, PSK4, PTAC12, PTB3, PTF1, PUB29, PUP15, PUP4, PWP2, PXY, PYL11, QRT3, QWRF6, QWRF8, RAB1A, RAB28, RABA1f,
RABA4a, RAC2, RAC3, RALFL22, RAN-1, RAN2, RAP2.4, RAV1, RAV2, RbcX1, RBOHD, RBP1, RCI3, RCK, RD19, RD28, RDR2, REV3, RGA1, RGLG3, RHA1B, RHA3A, RHS18, RIC6, RIP2,
RKL1, RL3, RLK, RLP18, RLP29, RLT2, ROC1, ROC3, ROP9, ROPGEF14, ROPGEF2, ROPGEF3, ROPGEF6, ROT4, ROXY2, RPA, RPA2, RPS15AD, RR19, RR3, RR5, RRP4, RS2Z33, RSH3, RST1,
RTFL22, RTFL8, RUS1, RUS5, RXW8, SAM-2, SAM1, SAP, SAP130b, SAP18, SAT32, SAUR15, SAUR36, SBE2.2, SCAMP4, SCAR4, scpl3, scpl31, SCRL11, SCRM2, SD1-29, SDD1, SDG2, SDG35, SDG37,
SDH2-2, SDR3, SDR4, SEC14, SEC8, SEN1, SESA4, SESA5, SETH5, SFR2, SGP1, SHD, SIP3, SK12, SK13, sks10, sks12, sks8, SKU5, SLP2, SLY2, SNRK2.7, SNX2a, SOT7, SPL12,
SPS2, SR1, SRS4, SRX, SSL3, STOP1, STP1, STV1, SUE4, SVL1, SVL2, SWEET11, SWEET12, SWEET13, SWEET3, SWEET8, SYP111, SYP112, TAP38, TAP46, TBL10, TBL4, TCP15, TCP3, TES,
TET17, TET9, TGA1, Tic22-IV, TIP1, TKI1, TLL1, TOPII, TPPB, TPPC, TPPF, TPX2, TRB1, TRI, TRM10, TRM11, TRM12, TRM15, TRM21, TRM27, TRM5, TRP1, TT10, TT12, TTL1,
TTL4, TUA5, TUB7, TWD1, TYRDC, UBC17, UBC19, UBC20, UBC22, UBC25, UBC5, UBC7, UBP10, UBQ10, UCN, UGE5, UGT72E1, UGT84A2, UGT84B1, UMAMIT17, UMAMIT31, UMAMIT8, UNE18, UNE7, UTR2,
UTR3, UVI4-LIKE, VLN4, VOZ1, VPS2.2, VPS35A, VRN1, VTC2, WAKL2, WAKL6, WAVH1, WES1, WIP2, WLIM1, WOX10, WOX13, WOX14, WRKY11, WRKY13, WRKY17, WRKY21, WRKY33, WRKY36, WRKY39, WRKY42,
WRKY47, WRKY53, WRKY6, WRKY62, WRKY68, WRKY69, WRKY7, WRR4, WSD1, WUS, XGD1, XIH, XK-1, XPB1, XRI1, XTH6, XTH9, XW6, XYL1, Y14, YSL4, YSL6, YUC10, YUC11, YUC3,
YUC5, YUC7, ZAT, ZF1, ZFP3, ZIP2, ZIP6
